# sphingomyelin phosphodiesterase activity

Organism: Danio rerio
Source: Gene Ontology annotations
Aspect: molecular function
Evidence codes: IBA biological aspect of ancestor; IDA direct assay; IEA electronic annotation; IMP mutant phenotype; ISS sequence or structural similarity

Catalysis of the reaction: H2O + sphingomyelin = ceramide + choline phosphate + H+.

Genes annotated directly (9):
- enpp7.1 (ectonucleotide pyrophosphatase/phosphodiesterase 7, tandem duplicate 1): enables, IBA
- enpp7.2 (ectonucleotide pyrophosphatase/phosphodiesterase 7, tandem duplicate 2): enables, IBA
- smpd1 (sphingomyelin phosphodiesterase 1): enables, IEA
- smpd2a (sphingomyelin phosphodiesterase 2a): enables, IMP PMID:15741222; IDA PMID:18678863; IMP PMID:18678863; IEA; 1 more
- smpd2b (sphingomyelin phosphodiesterase 2b): enables, IEA; IBA
- smpd4 (sphingomyelin phosphodiesterase 4): enables, IEA; ISS
- smpd5 (sphingomyelin phosphodiesterase 5): enables, IDA PMID:19429680; IEA
- smpdl3a (sphingomyelin phosphodiesterase acid like 3A): enables, IEA
- smpdl3b (sphingomyelin phosphodiesterase acid like 3B): enables, IEA

Identifier: GO:0004767
Synonyms: sphingomyelinase activity
Parent terms: is a phosphoric diester hydrolase activity; is a sphingophospholipase activity
Child terms with annotated genes: sphingomyelin phosphodiesterase D activity (1); acid sphingomyelin phosphodiesterase activity (1)
